microRNA set: NDUFA4
Species: Homo sapiens
Database: miEAA, NPInter mature

microRNAs (112):
hsa-miR-186-3p, hsa-miR-520b-3p, hsa-miR-199a-5p, hsa-miR-106a-3p, hsa-miR-15b-3p, hsa-miR-181a-3p, hsa-miR-4291, hsa-miR-514b-3p, hsa-miR-96-3p, hsa-miR-193b-3p, hsa-miR-2278, hsa-miR-302d-3p, hsa-miR-378c, hsa-miR-141-3p, hsa-miR-188-3p, hsa-miR-301b-3p, hsa-miR-20a-3p, hsa-miR-30e-3p, hsa-miR-876-3p, hsa-miR-103a-2-5p, hsa-miR-106b-3p, hsa-miR-503-5p, hsa-miR-520e-3p, hsa-miR-20b-3p, hsa-miR-1297,
hsa-miR-2054, hsa-miR-26a-2-3p, hsa-miR-454-3p, hsa-miR-1197, hsa-miR-378e, hsa-miR-330-3p, hsa-miR-18b-5p, hsa-miR-3129-5p, hsa-miR-29a-3p, hsa-miR-561-3p, hsa-miR-130a-3p, hsa-miR-18a-3p, hsa-miR-215-5p, hsa-miR-216b-5p, hsa-miR-1248, hsa-miR-425-3p, hsa-miR-301a-3p, hsa-miR-935, hsa-miR-378d, hsa-miR-1276, hsa-miR-27b-3p, hsa-miR-577, hsa-miR-520c-3p, hsa-miR-130b-3p, hsa-miR-199b-5p,
hsa-miR-519e-3p, hsa-miR-219a-5p, hsa-miR-490-3p, hsa-miR-302a-3p, hsa-miR-542-3p, hsa-miR-302e, hsa-miR-181c-3p, hsa-miR-4295, hsa-miR-217-5p, hsa-miR-30a-3p, hsa-miR-372-3p, hsa-miR-93-3p, hsa-miR-101-3p, hsa-miR-5590-3p, hsa-miR-373-3p, hsa-miR-9-3p, hsa-miR-205-3p, hsa-miR-6866-3p, hsa-miR-378h, hsa-miR-515-3p, hsa-miR-520d-5p, hsa-miR-378i, hsa-miR-378f, hsa-miR-200a-5p, hsa-miR-3167,
hsa-miR-519d-3p, hsa-miR-26b-3p, hsa-miR-323b-3p, hsa-miR-338-3p, hsa-miR-378a-5p, hsa-miR-508-3p, hsa-miR-30d-3p, hsa-miR-921, hsa-miR-466, hsa-miR-144-3p, hsa-miR-616-3p, hsa-miR-142-3p, hsa-miR-4782-5p, hsa-miR-223-3p, hsa-miR-548n, hsa-miR-374a-3p, hsa-miR-548t-5p, hsa-miR-422a, hsa-miR-4310, hsa-miR-526b-3p, hsa-miR-216a-3p, hsa-miR-514a-3p, hsa-miR-582-3p, hsa-miR-4289, hsa-miR-520a-5p,
hsa-miR-494-3p, hsa-miR-205-5p, hsa-miR-136-3p, hsa-miR-192-3p, hsa-miR-378b, hsa-miR-302b-3p, hsa-miR-410-3p, hsa-miR-342-3p, hsa-miR-3143, hsa-miR-107, hsa-miR-374b-3p, hsa-miR-3666
